# NONHSAG052056

Organism: Homo sapiens
Source: miEAA, NPInter mature

microRNAs (3):
hsa-miR-212-5p, hsa-miR-431-5p, hsa-miR-132-3p
